Organism: Homo sapiens
Source: ChEA3 tissue library, pancreas
Content: genes co-expressed with the factor in samples of this tissue

Co-expressed genes (300):
DSCAM, GRIA3, ST18, NPM1P30, ATXN7, REV3L, RGS7, PCM1, GPR75, SPRED3, AMMECR1LP1, PSMD8P1, MYO16, PCLO, RPL12P20, CACNA1D, RLIMP1, HYDIN2, RP11-382B18.5, ZNF571, CTD-2339M3.1, TPM3P1, FAM167A, HELZ, OCLM,
USF3, GNAI1, RAB3B, AAK1, CLIP3, POU6F2, MAPK6P3, HADHAP1, EP300, DAO, BRD7P4, PTH2R, LRRTM2, RP11-927P21.12, MIA2, MBD5, KMT2C, GPR135, ELL2, RP11-393I2.2, RNF150, TENM1, PBOV1, PRR14L, ABI2,
KCNJ6, RP11-573M3.3, MASP2, XRN1, CACNB2, SCN3B, RFKP1, DTNA, WDFY3, AC069063.2, ZNF462, RP11-713H12.2, ASH1L, APC, SLC10A5, FKBP1AP2, RUNX1T1, HMGB3P7, NHLRC2, ENPP1, MTND5P26, TAS2R15P, TRIM33, PIAS1, HSPD1P11,
RP11-1113L8.6, RP11-82O19.2, MTND4P14, TET2, RP11-571F15.2, RP11-271K11.5, BRAF, PPP4R4, SERPINA10, HIVEP1, NMNAT2, MFSD1P1, RP11-759A9.2, VEZF1, RP11-332O19.2, PPP2R2B, MTND1P11, SETBP1, GATAD2B, PCDHGA7, ZDHHC14, IKZF4, SLC35F4, COX6CP13, ANKRD17,
PDK3, PHF21A, OLA1P1, ESRRG, KCNAB1, MTND2P2, NUTM2HP, PDE3B, RP11-247I13.6, RP11-289A15.1, BP-21201H5.1, GALNT13, CNOT4, RICTOR, PGR, MAP1B, SUMO2P14, DENND4A, ZC3H14, ASB15, MTND5P2, NF1, RP11-640N20.5, CALM2P2, BTBD18,
CACNA1C, CIR1P2, CA10, AKAP6, RP11-677N16.1, C3orf49, TAC4, NLRP11, MAMLD1, CEP68, GPATCH2L, LCOR, DDX18P1, PABPC1P11, JMJD1C, LHFPL7, MAPK10, MTRNR2L1, EEF1B2P7, MMP16, WAC, A1CF, USP34, CTA-298G8.2, RP11-537I16.2,
RNF32, DDX3P1, CEP126, RAB36, SCN8A, MTRNR2L10, ZNF407, RPL7P39, CTD-2325K12.1, HNRNPA1P29, AC008074.1, CYB5D1, MTRNR2L6, ZNF442, MYO3A, RALGAPA1P1, MTCYBP32, CYP2C8, CABS1, MTCO3P35, MTND5P14, MTCYBP3, HS6ST3, STXBP1, MORF4L1P1,
UNC79, DNAJC19P5, LATS1, PHF3, PCDHGB3, CLOCK, LRRC4, ZNF655, SEMA3E, NAV1, FRY, RP11-834C11.7, MAGI2, RP11-383J24.2, RFX7, MTRNR2L12, ZNF292, FCF1P4, TAS2R63P, KCND3, RP11-12A20.11, FRS2, CTD-2562G15.2, CSRNP3, MTRNR2L11,
EBLN2, CTD-2010I16.1, MTATP6P11, ATP5MFP6, SETD2, CTD-2560C21.1, YLPM1, WDFY2, NPY6RP, KCTD9P5, ANK2, VPS13C, ITPR1, LRP2BP, RP11-814E24.3, RP5-926E3.1, RP11-529H22.1, RP11-359I18.1, MAP2, PRLR, RSL24D1P8, AC007237.2, FGF12, AC004893.10, TSTD2,
FRMPD3, RP11-316K19.3, GRIK2, RP11-927P21.6, ZNF134, BACH2, RPS3P2, NPIPB6, TMEM178B, SUPT20H, RP11-182I10.1, CNTNAP5, VSTM2A, RP11-301M17.2, MTMR7, RP11-328C8.2, ODAD4, ARFGEF3, SLC6A4, ZNF641, NCOA1, RP11-568G11.4, GPRIN3, HNRNPA1P14, RPL36AP48,
CDON, TBC1D30, RIMS2, NRXN1, DNAJB7, DNAJC19P1, NDUFA5P2, EPB41L3, RP11-313C15.2, HSPA8P19, RP11-325E14.5, FAM135A, SSX7, C1QTNF3-AMACR, UHRF2P1, RP11-392A14.9, ST8SIA3, FABP5P5, PXK, MTCO3P2, PCDHA5, GABRB2, SNRPEP9, WDR19, AC131056.6,
CREB3L2, PTP4A1P7, KCNJ13, CDH10, PLGLB1, RP11-548H18.2, MAP4K3, GCH1, RP11-425D10.1, TECTA, RP11-311B14.1, KLF7, SAR1B, INO80D, SEC61A2, CYP4V2, TNKS, UBN2, BSN, ATP6V0A2, RP11-157L3.6, KSR2, INVS, MTCO1P11, DDX18P5

Transcription factor: SOX5 (SRY-box transcription factor 5)
